# Platelet, Lymph node

Organism: Homo sapiens
Source: singleCellBase
Tissue: Lymph node

Markers, PMID 32866963 (1):
- PPBP (pro-platelet basic protein)

Papers: Human germinal centres engage memory and naive B cells after influenza vaccination
